Gene list: TG(18:3(6Z,9Z,12Z)/20:5(5Z,8Z,11Z,14Z,17Z)/20:4(8Z,11Z,14Z,17Z))
Species: Homo sapiens
Database: Harmonizome dataset HMDB Metabolites of Enzymes
Link: http://www.hmdb.ca/metabolites/HMDB53218
Set type: metabolite
Association: protein-metabolite associations by manual literature curation
Measurement: association by literature curation

Genes (34):
- APOA1 (apolipoprotein A1)
- APOA4 (apolipoprotein A4)
- APOA5 (apolipoprotein A5)
- APOB (apolipoprotein B)
- APOC3 (apolipoprotein C3)
- APOE (apolipoprotein E)
- CD36 (CD36 molecule (CD36 blood group))
- CEL (carboxyl ester lipase)
- CES1 (carboxylesterase 1)
- CETP (cholesteryl ester transfer protein)
- CPT1A (carnitine palmitoyltransferase 1A)
- CPT1B (carnitine palmitoyltransferase 1B)
- CPT2 (carnitine palmitoyltransferase 2)
- DGAT1 (diacylglycerol O-acyltransferase 1)
- DGAT2 (diacylglycerol O-acyltransferase 2)
- LIPA (lipase A, lysosomal acid type)
- LIPC (lipase C, hepatic type)
- LIPE (lipase E, hormone sensitive type)
- LIPF (lipase F, gastric type)
- LIPG (lipase G, endothelial type)
- LPL (lipoprotein lipase)
- MGLL (monoglyceride lipase)
- MOGAT1 (monoacylglycerol O-acyltransferase 1)
- MOGAT2 (monoacylglycerol O-acyltransferase 2)
- MOGAT3 (monoacylglycerol O-acyltransferase 3)
- MTTP (microsomal triglyceride transfer protein)
- P4HB (prolyl 4-hydroxylase subunit beta)
- PLB1 (phospholipase B1)
- PNLIP (pancreatic lipase)
- PNLIPRP1 (pancreatic lipase related protein 1)
- PNLIPRP2 (pancreatic lipase related protein 2 (gene/pseudogene))
- PNPLA3 (patatin like domain 3, 1-acylglycerol-3-phosphate O-acyltransferase)
- PNPLA4 (patatin like domain 4, phospholipase and triacylglycerol lipase)
- SLC27A1 (solute carrier family 27 member 1)
